# Bile Ducts

Organism: Mus musculus
Source: miEAA, miRWalk Organs mature

microRNAs (3):
- mmu-miR-23b-3p
- mmu-miR-24-3p
- mmu-miR-27b-3p
